GO term: nucleus
Species: Candida albicans SC5314
Database: Gene Ontology annotations
Description: A membrane-bounded organelle of eukaryotic cells in which chromosomes are housed and replicated. In most cells, the nucleus contains all of the cell's chromosomes except the organellar chromosomes, and is the site of RNA synthesis and processing. In some species, or in specialized cell types, RNA metabolism or DNA replication may be absent.
Identifier: GO:0005634
Synonyms: cell nucleus
Parent terms: is a intracellular membrane-bounded organelle
Child terms with annotated genes: nuclear envelope (62); nuclear microtubule (1); nuclear lumen (454); nuclear inclusion body (16); mitotic nuclear bridge (3); nuclear protein-containing complex (559); ascospore-type prospore nucleus (1)
Aspect: cellular component
Further genes annotated only to more specific terms: 585
Evidence codes: IBA biological aspect of ancestor; IC inferred by curator; IDA direct assay; IEA electronic annotation; IGI genetic interaction; IMP mutant phenotype; IPI physical interaction; ISA sequence alignment; ISM sequence model; ISS sequence or structural similarity; NAS non-traceable author statement

Genes annotated directly (85):
- NDT80 (transcription factor): located in, IC PMID:22002580
- CAP1 (DNA-binding transcription factor): located in, IDA PMID:10844651; IDA PMID:16339080; IDA PMID:37750683
- TPK2 (cAMP-dependent protein kinase catalytic subunit): located in, IDA PMID:39998251 | is active in, IBA
- SFL2 (Sfl2p): located in, IDA PMID:21205158 | is active in, IBA
- HOG1 (mitogen-activated protein kinase): located in, IDA PMID:15229284; IDA PMID:15817773 | is active in, IBA
- ZCF20 (Zcf20p): located in, IMP PMID:36084128 | is active in, IBA
- PRX1 (thioredoxin peroxidase): located in, IDA PMID:22392610
- CST5 (Cst5p): located in, IDA PMID:21221248; ISM PMID:21249169
- HAP43 (Hap43p): located in, IDA PMID:21131439
- SUC1 (transcription factor): located in, ISS PMID:1729210
- ACE2 (DNA-binding transcription factor): located in, IDA PMID:15255906; IDA PMID:19528234 | is active in, IBA
- YRB1 (Ran GTPase-binding protein): located in, ISS PMID:11447597
- SIR2 (Sir2p): located in, IDA PMID:33952658 | is active in, IBA
- TPK1 (cAMP-dependent protein kinase catalytic subunit TPK1): located in, IDA PMID:39998251; IDA PMID:14871949 | is active in, IBA
- LIG4 (DNA ligase (ATP)): located in, ISS PMID:8840507; IEA
- YAF9 (Yaf9p): located in, IMP PMID:38376217 | is active in, IBA
- CGA1: located in, IDA PMID:36723430 | is active in, IBA
- HAT2 (Hat2p): located in, IDA PMID:23075292 | is active in, IBA
- RBF1 (Rbf1p): located in, IDA PMID:9043119
- BCY1 (cAMP-dependent protein kinase regulatory subunit): located in, IPI with CGD:CAL0005520 PMID:14871949; NAS PMID:14871949; IDA PMID:16473139 | is active in, IBA
- CTF1 (Ctf1p): located in, IC PMID:19700635
- WOR1 (transcription factor WOR1): located in, IDA PMID:16950924
- FCR1 (Fcr1p): located in, ISS PMID:9864335
- AAF1 (C2H2-type transcription factor AAF1): located in, IGI PMID:9573092; ISS PMID:9573092
- MIG1 (transcription factor): located in, ISS PMID:10629176 | is active in, IBA
- YAK1 (serine/threonine protein kinase): located in, IDA PMID:38276029; IDA PMID:38015416 | is active in, IBA
- GCN5 (histone acetyltransferase): located in, IDA PMID:25656079
- ENO1 (phosphopyruvate hydratase): located in, IDA PMID:19504625
- CDC14 (phosphoprotein phosphatase): located in, IGI with SGD:S000001924 PMID:11427967; IDA PMID:16507592
- HAC1 (transcription factor): located in, ISA PMID:18602013
- EFG1 (KilA-N domain-containing central transcriptional regulator EFG1): located in, IDA PMID:19528234 | is active in, IBA
- CTA8 (stress-responsive transcription factor): located in, IC PMID:19818013 | is active in, IBA
- FCR3 (Fcr3p): located in, ISS PMID:11561289
- RTG1 (Rtg1p): located in, IDA PMID:37500616
- TCC1 (Tcc1p): located in, IDA PMID:16998076
- TSA1 (thioredoxin peroxidase): located in, IDA PMID:16102003; IDA PMID:16134099; IDA PMID:12782322
- TLO13 (Tlo13p): located in, IDA PMID:22923044
- STP2 (Stp2p): located in, IDA PMID:27060451; IDA PMID:40846842; ISS PMID:16227594 | is active in, IBA
- AFT2 (Aft2p): located in, IDA PMID:23626810
- PHO4 (phosphate-sensing transcription factor): located in, IDA PMID:27385340
- UPC2 (Upc2p): located in, ISS PMID:15590814
- CWT1 (Cwt1p): located in, IDA PMID:37500616; ISS PMID:13129622 | is active in, IBA
- NGS1 (Ngs1p): located in, IDA PMID:27694804 | is active in, IBA
- WOR3 (Wor3p): located in, IDA PMID:23610392
- FKH2 (forkhead family transcription factor): located in, IDA PMID:12455696 | is active in, IBA
- YPD1 (Ypd1p): located in, IDA PMID:24489039 | is active in, IBA
- TEC1 (transcription factor TEC1): located in, IDA PMID:20454615
- HXK1 (hexokinase 1): located in, IDA PMID:23341961
- TLO16 (Tlo16p): located in, IDA PMID:22923044
- NPL3 (mRNA-binding protein): located in, IDA PMID:17483287 | is active in, IBA
- TOP1 (DNA topoisomerase 1): located in, ISS PMID:9026437
- TRX1 (thioredoxin): located in, IDA PMID:20679492
- GST1 (Gst1p): located in, IDA PMID:39402632
- CRZ1 (DNA-binding transcription factor): located in, IDA PMID:16468987 | is active in, IBA
- CAALFM_C208100WA (uncharacterized protein): located in, IDA PMID:27121326
- TAC1 (Tac1p): located in, IDA PMID:15590837 | is active in, IBA
- ZCF24 (Zcf24p): located in, IDA PMID:36545847 | is active in, IBA
- ASH1 (DNA-binding transcription repressor): located in, IGI PMID:12073088; IDA PMID:12446785; ISS PMID:12073088
- GLC7 (type 1 serine/threonine-protein phosphatase catalytic subunit): located in, IDA PMID:22542681 | is active in, IBA
- PLC1 (phosphatidylinositol phospholipase C): located in, ISS PMID:16207920
- SRR1 (Srr1p): located in, IDA PMID:22164221
- RIM101 (alkaline-responsive transcriptional regulator): located in, ISS PMID:12912891 | is active in, IBA
- TSA1B (Tsa1bp): located in, IDA PMID:16102003; IDA PMID:16134099
- ZCF25 (Zcf25p): located in, IMP PMID:41060011 | is active in, IBA
- NRM1 (Nrm1p): located in, IDA PMID:22463761
- STP1 (Stp1p): located in, ISS PMID:16227594
- SFL1 (Sfl1p): located in, IDA PMID:17766464; IDA PMID:17715361; IDA PMID:21666074 | is active in, IBA
- RCK2 (serine/threonine protein kinase): located in, IDA PMID:20402792; IEA
- HAT1 (histone acetyltransferase catalytic subunit): located in, IDA PMID:23075292
- PGA56 (Pga56p): located in, NAS PMID:16099828
- RIM8 (Rim8p): located in, ISS PMID:10601209
- HST1 (histone deacetylase): located in, IDA PMID:33952658; IEA | is active in, IBA
- SEF1 (Sef1p): located in, IDA PMID:23133381 | is active in, IBA
- CAALFM_C108390CA (uncharacterized protein): located in, IDA PMID:38276029 | is active in, IBA
- CPH2 (Cph2p): located in, IDA PMID:26342020 | is active in, IBA
- RFA3: located in, IDA PMID:39126650; IEA
- RAC1 (Rho family GTPase): located in, IDA PMID:21060846
- MET6 (5-methyltetrahydropteroyltriglutamate-homocysteine S-methyltransferase): located in, IDA PMID:28701466
- WOR4 (Wor4p): located in, IDA PMID:26772749
- AHR1 (Zn(II)2Cys6 transcription factor AHR1): located in, IGI with SGD:S000000911 PMID:21315072 | is active in, IBA
- ZCF11 (Zcf11p): located in, IDA PMID:37500616 | is active in, IBA
- HHF1 (histone): located in, IDA PMID:15590831; IDA PMID:16215177; IDA PMID:37500616 | is active in, IBA
- FUN30: located in, IDA PMID:36896644 | is active in, IBA
- RTG3 (Rtg3p): located in, IDA PMID:24606409; IDA PMID:37500616; IDA PMID:37769015 | is active in, IBA
- REP1 (Rep1p): located in, IDA PMID:27694804; IDA PMID:36723430

Genes annotated directly: located in, IEA (92):
ACB1, ACO2, ASH2, BUD31, C5_02110W_A, CAALFM_C101300WA, CAALFM_C106530CA, CAALFM_C106630WA, CAALFM_C107610CA, CAALFM_C110970WA, CAALFM_C111090CA, CAALFM_C112350WA, CAALFM_C202120WA, CAALFM_C206790WA, CAALFM_C208380CA, CAALFM_C303930WA, CAALFM_C304410CA, CAALFM_C305160CA, CAALFM_C401950WA, CAALFM_C402960WA, CAALFM_C405330CA, CAALFM_C503670CA, CAALFM_C505350WA, CAALFM_C600770CA, CAALFM_C601850WA,
CAALFM_C700250CA, CAALFM_C700590WA, CAALFM_C701210CA, CAALFM_C702100WA, CAALFM_CR01080WA, CAALFM_CR03340CA, CAALFM_CR10060WA, CDC27, CDC37, CDC68, CR_10470C_A, CSM3, DBF4, DDC1, EAF3, EAF7, ENP2, GLE1, HAP31, HAP41, HAP42, HIR1, HSP12, KIN2, MLP1,
MMS22, MTLALPHA1, MTW1, MUD2, MUM2, NOT3, NOT5, NRP1, OFD1, ORC2, ORC4, ORC5, PAPALPHA, PIF1, POB3, POL1, POL2, POL3, POL5, PSF3, RAD23, RCY1, RFA2, RPA135, RPN13,
RPS23A, RRS1, SCM3, SEC14, SIN3, SMC2, SMC4, SPT4, STU2, SUB2, SWC4, TAF10, TFG1, TSC2, URE2, YCG1, YCS4

Genes annotated directly: located in, IEA | is active in, IBA (37):
ESS1, CAALFM_C400800WA, NAP1, HUB1, PAP1, CAALFM_C101820CA, CAALFM_C602980CA, CAALFM_C210050WA, CAALFM_C114050CA, SKY1, CAALFM_C402430WA, DOA1, CAALFM_C203260WA, KAR3, CAALFM_C403680CA, CAALFM_CR00430CA, CAALFM_C300660WA, ISW2, TUB4, RDH54, CDC6, CAALFM_C105750CA, CAALFM_C305760WA, CAALFM_C304740CA, RAD3,
RMS1, CAALFM_CR03330WA, CAALFM_C304590WA, TOR1, HST3, ESC4, APN2, CAALFM_C105800CA, CAALFM_CR02430CA, TTR1, CAALFM_C504790CA, CAALFM_C701190WA

Genes annotated directly: is active in, IBA (583):
CAALFM_C504410CA, CAALFM_C303840CA, CAALFM_C702220CA, RFC5, RMT2, CAALFM_C200510WA, HMS1, CAALFM_CR05160CA, CAALFM_CR07080WA, CDC53, CAALFM_C400260WA, HRR25, RAD59, REV3, PRE2, CAALFM_C102390WA, CAALFM_C602190CA, BAS1, CAALFM_C112760WA, ABD1, PRR2, CAALFM_C110190WA, REV1, IPK1, ULP3,
CAALFM_C107090CA, CRK1, NTG1, PUS4, PCL7, NPL6, KEM1, TEP1, SPL1, MAK21, SPT23, KIS1, PPZ1, DED1, SMC6, SNF4, CAALFM_C700810WA, SSZ1, ASF1, TEF4, UBC13, CAALFM_C500620WA, CAALFM_C406690CA, CAALFM_C305990CA, SWI1,
CAALFM_CR01790CA, CSE4, SAS3, RAD53, CAALFM_C208740WA, SMC1, PDS5, TUB1, RPN12, RIM15, SUA71, RAD4, CAALFM_C303830WA, PRE5, GTR1, OPI1, MRR2, CAALFM_C202930CA, CSK1, KIS2, ZCF13, GPD2, CCN1, CLB4, CAALFM_C107220WA,
CAALFM_C114350WA, YVH1, BIR1, CKA1, SKN7, AGO1, CAALFM_C109330WA, GBP2, CAALFM_CR00110WA, CGR1, CAALFM_CR04300WA, MAC1, PBP2, HIR3, ZCF9, UBC4, CAALFM_C104560WA, CAALFM_CR04160CA, HTA1, CCR4, CAALFM_C501610WA, CAALFM_C404750WA, CAALFM_C504350CA, NPL4, CAALFM_CR09740WA,
MBF1, CAALFM_C102720WA, CDC48, CMK1, PRE4, CAALFM_CR04560CA, SKP1, MDN1, CAALFM_C600920WA, ZCF26, ZCF17, CAALFM_C700600CA, LYS143, RCN1, CAALFM_C400460CA, CAALFM_C302260CA, BRG1, CAALFM_C304540CA, ZCF21, APN1, ZCF31, MOB1, CAALFM_CR10610CA, CTF18, DOT4,
CLN3, HHT21, CAALFM_C601590WA, CAALFM_C103370WA, NHP6A, CAALFM_C106800WA, TOM1, CAALFM_C601380CA, BUR2, HFL1, DEM1, MKC1, LTV1, MPS1, SKO1, UBC9, CAALFM_C500150CA, PPH3, SNF12, MSN4, RLM1, MNL1, CAALFM_CR04120CA, ASG1, IPL1,
CAALFM_CR10440WA, TRM9, CAALFM_C111160CA, CAALFM_C301310WA, CAALFM_C106590CA, ZCF32, PSY4, CAALFM_C400580WA, ESA1, YCK22, IME2, CAALFM_CR02510WA, KIP1, CAALFM_C500280CA, MOB2, PUS7, CAALFM_C102440CA, VPS75, ASC1, CAALFM_C602880WA, CKA2, RGT1, CRM1, KSP1, BUB1,
SRB8, CAALFM_C402690WA, CTA4, CTA7, MSH2, RRD1, MEX67, CAALFM_C702340CA, RAD9, HTA2, CDC28, CAALFM_C114160WA, CAALFM_C701270CA, RTT101, CAALFM_C400170WA, PRE3, LHP1, PPT1, CAALFM_C112950WA, CAALFM_C111050WA, CAALFM_C205640WA, TYE7, PUP1, GIN4, MSN5,
ZCF39, GSP1, STB3, CAALFM_C101910WA, SGS1, ECM29, YDJ1, BLM3, CAALFM_C604280WA, RUB1, PDC2, UME1, RIX7, PDC12, CAALFM_C112440WA, PTC1, CAALFM_C204490WA, CAALFM_C600700CA, BUD32, ZCF23, TAL1, CAALFM_C209880CA, DAL81, HMI1, CAALFM_CR06530WA,
RAD54, CAC1, CAT8, GCR3, CAALFM_C307690CA, MMS2, CAALFM_CR06030CA, CAALFM_CR08080WA, CAALFM_C300380CA, SAP190, CAALFM_C108110WA, SBA1, HAL9, LAS1, TIF3, RFC4, TAF14, HIT1, CAALFM_C207040WA, CAALFM_C205590CA, SET6, NMA111, CAALFM_C104090CA, NOP6, CAALFM_C207360WA,
PRP39, CAALFM_C105370CA, CLG1, KIN28, NBN1, CAM1, CAALFM_CR04600WA, CAALFM_C306400CA, CAALFM_C502220CA, CAC2, PRP5, PCL2, CAALFM_C100160CA, SFP1, PDC11, ARO80, FLO8, SHP1, PRP42, RAT1, CAALFM_C307170CA, RIM111, CAALFM_C402820WA, RSC58, PHO85,
CAALFM_C404620CA, CAALFM_C111690WA, MCM6, CAALFM_C603550CA, CAALFM_C113270WA, HTA3, CEK1, GCN2, CAALFM_CR08940WA, SSA2, SFH1, CAALFM_CR03510WA, RAD52, RPN9, CAALFM_C406840WA, RFC1, ADA2, ZCF29, TIP120, MEC1, MSH3, HMO1, WSS1, CDC5, CDC54,
MET28, IPK2, SSN3, LIG1, CAALFM_C202150CA, PCL5, PRE9, SNF5, CAALFM_CR00370WA, SAC3, CAALFM_C302720WA, RNH1, PIN4, DBP7, CAALFM_C301180CA, HAP5, RFC2, CAALFM_C106400CA, CAALFM_C202110CA, CAALFM_C603380WA, RFC3, CAALFM_C206120CA, CAALFM_C102240WA, PSO2, GAT1,
HSP70, BRE1, CAALFM_C404510WA, CAALFM_CR08420WA, CAALFM_C101930WA, CAALFM_C107340WA, CAALFM_C205510CA, CAALFM_C102740CA, FPG1, SAP155, SFU1, CAALFM_CR09310WA, TRS20, KIN3, CAALFM_C403140CA, LYS144, PZF1, LYS14, STH1, ELP3, CAALFM_C111150WA, CAALFM_C600540WA, MCM2, CAALFM_C209930WA, HAM1,
SMC5, SMP2, EFH1, CDC46, DBP6, BDF1, CAALFM_C402700WA, RAD2, CAALFM_C201240CA, CAALFM_C101470WA, ESP1, ARP9, SSB1, PRE6, CAALFM_C209040WA, HHO1, MMS21, DBP5, CAALFM_C111790WA, FGR27, PHO80, HSL1, PRP24, CAALFM_C304810CA, CAALFM_C114190CA,
SKI8, SKY2, PEX4, CAALFM_C201650WA, CAALFM_C305010CA, TRM1, WAR1, ZCF14, CAALFM_C209480WA, NAT4, IRR1, RFG1, GZF3, CAALFM_CR09050CA, CEK2, UBI4, RPN2, ZNC1, MIG2, YTA6, RRN3, CAALFM_C602430WA, CAALFM_C103260WA, ARO10, DCR1,
CAALFM_C600500CA, UBP13, CAALFM_CR03940WA, RAD16, HPC2, CAALFM_CR07910CA, KAR2, SUA72, MSH6, CDC7, CAALFM_C700070CA, ZCF35, CAALFM_C603260WA, PCL1, SNF2, DUN1, CAALFM_C300830CA, SSN8, SCL1, UBC8, CAALFM_C103360WA, CAALFM_C401290WA, CAALFM_C307700WA, URA6, CAALFM_CR08330WA,
ECO1, CAALFM_C500250CA, BCR1, YCK2, CAALFM_C301210CA, PPH21, TCA17, TOP2, CAALFM_CR03230WA, CAALFM_C208540CA, ZCF8, CAALFM_C504640CA, TEL1, CAALFM_C205270WA, HHT1, CAALFM_C402570CA, PRE1, UBP1, HBR1, CAALFM_CR05010WA, CAALFM_C101860WA, RPS3, CAALFM_C601200WA, CAALFM_C201870CA, CAALFM_C105630CA,
VID27, CAALFM_C202290CA, CAALFM_C207530CA, LEU3, PHO23, CAALFM_CR09330CA, CAALFM_CR10410CA, CUP9, ADO1, OGG1, ARC35, CDC47, KCS1, NMD3, CAALFM_CR05980WA, FYV5, CLB2, CAALFM_CR03440WA, DBR1, CAALFM_C105380CA, TRA1, MAF1, CAALFM_C109110WA, GPD1, KIP3,
CAALFM_C104180WA, PTK2, CAALFM_C107390WA, CAALFM_C208840WA, ULP2, RPN11, RPN1, PNC1, RAD32, CDC24, HCM1, OFI1, CNS1, DBP8, RFX1, CAALFM_C108140WA, CAALFM_C113650CA, LYS142, PRE10, UGA3, FPK1, ZPR1, LHS1, PUP2, HTB1,
CAALFM_C305680WA, CAALFM_CR01670WA, CAALFM_C300520WA, UBC15, CAALFM_C406660WA, CAM1-1, CAALFM_C403170WA, RTT109, CAALFM_C301790CA, BRF1, RCA1, YSA1, SMT3, SWE1, CAALFM_C208420WA, MCM3, CPH1, CAALFM_C110920WA, TSR2, KAR4, CAALFM_C207220WA, SNL1, OXR1, TPD3, CAALFM_C206480WA,
MDG1, KNS1, HRT1, CAALFM_C202530WA, CAALFM_C400390WA, PWP1, CAALFM_CR03590CA, DBP2, CAALFM_C602350CA, CSR1, MCM1, CCJ1, HST2, MSL5, PRE7, MRR1, DOT1, RAD18, SBP1, MSI3, RPN10, CAALFM_C503030WA, CBF1, HMT1, CAALFM_CR03180WA,
UBA1, GRX3, CAK1, HFL2, CAALFM_CR06100CA, MIH1, SAL6, CAALFM_CR06450WA, CPP1, SHA3, CAALFM_C304970CA, SLA1, CUP2, BUD22, ZCF19, CAALFM_C503100CA, CAALFM_C405230CA, CAALFM_C305850WA, REX3, SET2, MET4, RIO2, MED15, FUN31, UBI3,
NOP13, GRF10, GLN3, HCA4, CAALFM_CR09660WA, RNA1, CAALFM_C200350WA, SEF2

Shown not to apply (1):
- WH11 (Wh11p): located in, IDA PMID:8760936
